# isolated growth hormone deficiency type III

Organism: Homo sapiens
Source: GenCC gene-disease validity submissions

Genes (1):
- BTK (Bruton tyrosine kinase): strong (x-linked, Labcorp Genetics (formerly Invitae)) PMID:2581110 PMID:9545398; strong (x-linked, PanelApp Australia) PMID:7849697 PMID:8013627

Shown not to apply (1):
- BTK : disputed evidence (x-linked, ClinGen) PMID:7552994 PMID:7849697

Identifier: MONDO:0010615
